# parasympathetic nervous system development

Organism: Homo sapiens
Source: Harmonizome dataset GO Biological Process Annotations 2023
Set type: biological process
Association: gene-biological process associations from curated gene annotations
Measurement: association by literature curation

The process whose specific outcome is the progression of the parasympathetic nervous system over time, from its formation to the mature structure. The parasympathetic nervous system is one of the two divisions of the vertebrate autonomic nervous system. Parasympathetic nerves emerge cranially as pre ganglionic fibers from oculomotor, facial, glossopharyngeal and vagus and from the sacral region of the spinal cord. Most neurons are cholinergic and responses are mediated by muscarinic receptors. The parasympathetic system innervates, for example: salivary glands, thoracic and abdominal viscera, bladder and genitalia. (Gene Ontology, GO_0048486)

Genes (2):
- GDNF (glial cell derived neurotrophic factor)
- PHOX2B (paired like homeobox 2B)

Link: http://amigo.geneontology.org/amigo/term/GO_0048486
